Disease: Rebound Insomnia
Species: Homo sapiens
Database: DisGeNET, curated associations
UMLS: C0270541
Class: Sign or Symptom

Associated genes (4):
- ADORA2A (adenosine A2a receptor): score 0.30; CTD; 1 papers
- GABRB3 (gamma-aminobutyric acid type A receptor subunit beta3): score 0.30; CTD; 1 papers
- LMX1B (LIM homeobox transcription factor 1 beta): score 0.30; CTD; 1 papers
- MEIS1 (Meis homeobox 1): score 0.30; CTD; 1 papers
